GO term: negative regulation of MHC class II biosynthetic process
Species: Gallus gallus
Database: Gene Ontology annotations
Description: Any process that stops, prevents, or reduces the frequency, rate or extent of the chemical reactions and pathways resulting in the formation of MHC class II.
Identifier: GO:0045347
Synonyms: down regulation of MHC class II biosynthetic process; down-regulation of MHC class II biosynthetic process; downregulation of MHC class II biosynthetic process; negative regulation of major histocompatibility complex class II biosynthesis; negative regulation of major histocompatibility complex class II biosynthetic process; negative regulation of MHC class II anabolism
Parent terms: is a negative regulation of macromolecule biosynthetic process; is a regulation of MHC class II biosynthetic process
Regulates: negatively regulates MHC class II biosynthetic process
Aspect: biological process
Evidence codes: IEA electronic annotation

Genes annotated directly (2):
- TAF7 (TATA-box binding protein associated factor 7): involved in, IEA
- IL10 (interleukin 10): involved in, IEA
